Compound: Benzo[ghi]perylene
Species: Homo sapiens
Database: DSigDB
Evidence: PubChem bioassay activity

Targets (5):
- NFE2L2 (NFE2 like bZIP transcription factor 2): Ratio Potency (uM) 2.43188 uM; Potency 21.6899 uM
- THRB (thyroid hormone receptor beta): Potency 25.1189 uM
- AR (androgen receptor): Ratio Potency (uM) 2.18597 uM
- NR3C1 (nuclear receptor subfamily 3 group C member 1): Ratio Potency (uM) 2.10367 uM
- NFKB1 (nuclear factor kappa B subunit 1): Potency 39.8107 uM
